Organism: Homo sapiens
Source: Enrichr library Rare Diseases AutoRIF ARCHS4 Predictions
Set type: genes associated with a disease
Resource: https://amp.pharm.mssm.edu/geneshot/

Genes (200):
AARS1, ABL1, ACACA, ACLY, ADGRL1, AFDN, AGAP1, AHCY, ANKRD52, AP2B1, AP3D1, APP, ARHGAP35, ARHGEF17, ARHGEF25, ATP2A2, ATXN2L, B4GALNT4, BAG6, BCAR1, BCL9, CARM1, CBS, CBX1, CDC42BPB,
CDK16, CELSR2, CEP170B, CHD4, CHERP, CHPF, CKAP5, CLUH, CNOT12, CSNK1E, CTNNA1, CTNND1, DAB2IP, DAG1, DDR1, DDX42, DHCR7, DVL3, DYNLL2, EEF2, EIF3A, EIF4G1, EPB41L2, ERF, FADS2,
FAM168A, FAM168B, FASN, FBXL19, FGFR1, FGFRL1, FKBP10, FOXP4, FRAS1, FUBP3, FZD7, GANAB, GCN1, GNB1, GPC1, GPT2, GRB10, GTF2IP4, GTF3C1, HCFC1, HDGF, HDLBP, HNRNPA0, HNRNPA2B1, HNRNPA3,
HNRNPAB, HNRNPD, HNRNPL, HNRNPU, HNRNPUL1, HNRNPUL2, HS6ST1, HUWE1, ILF3, INCENP, IPO5, IPO7, JPT2, KHDRBS1, KHSRP, KPNB1, LAMB2, LARP1, LLGL1, LMNB2, LRP5, LRRN1, LSS, LZTS2, MAP4,
MARCKSL1, MEGF8, MLEC, MLLT1, MMP15, MT-ND4, MTA1, MTCL2, MTSS2, MYH10, NACC1, NAV2, NCKAP1, NCOR2, NEO1, NFE2L1, NFIX, NLGN2, NOMO1, NONO, NSD2, NT5DC2, NUCKS1, OBSL1, PAICS,
PIK3R2, PKD1, PKP4, PLCG1, PLXNB1, POM121, PRPF19, PRPF8, PRR12, PRRC2A, PRRC2B, PTBP1, PTMS, PTPA, PTPN11, PTPRF, PTPRS, PYCR1, QKI, RAD23B, RCC2, RCOR2, SCAF1, SCRIB, SCRN1,
SELENON, SERBP1, SH3BP4, SH3PXD2B, SLC25A23, SLC39A14, SLC39A7, SLC41A1, SLC4A2, SLC6A8, SMARCA1, SMARCC1, SMPD4, SPINDOC, SREBF1, SREBF2, SSRP1, TAF15, TAOK2, TBC1D16, TCF3, TEAD1, TEAD2, TJP1, TJP2,
TNPO2, TOMM20, TRIM28, TSPAN9, TTYH3, U2AF2, UBA1, UBFD1, UBQLN4, VANGL2, VARS1, WASF3, WNK2, WWC2, XPOT, YAP1, YBX1, YWHAE, YWHAG, ZBTB12, ZC3H7B, ZCCHC14, ZMYM3, ZNF358, ZNF664

Gene set: Pallister-Killian mosaic syndrome
